cervical intervertebral disc
Mus musculus, Alliance of Genome Resources curated wild-type expression

Identifier: EMAPA:19415
Parent terms: is a intervertebral disc; part of axial skeleton cervical region
Child terms with annotated genes: C2 intervertebral disc (2); C3 intervertebral disc (2); C4 intervertebral disc (2); C5 intervertebral disc (2); C6 intervertebral disc (2); C7 intervertebral disc (1)
Aspect: anatomical structure

Genes expressed here (29):
- Arf4 (ARF GTPase 4): (TS23, RNA in situ) PMID:21267068
- Bmper (BMP-binding endothelial regulator): (TS22, RNA in situ) PMID:14516682
- Chad (chondroadherin): (TS23, RNA in situ) PMID:21267068
- Chrd (chordin): (TS22, RNA in situ) PMID:14516682
- Clec3a (C-type lectin domain family 3, member a): (TS23, RNA in situ) PMID:21267068
- Dpp6 (dipeptidylpeptidase 6): (TS23, RNA in situ) PMID:21267068
- Dpt (dermatopontin): (TS23, RNA in situ) PMID:21267068
- Eva1b (eva-1 homolog B): (TS23, RNA in situ) PMID:21267068
- Fosl2 (fos-like antigen 2): (TS23, RNA in situ) PMID:21267068
- Gask1b (golgi associated kinase 1B): (TS23, RNA in situ) PMID:21267068
- Gpx7 (glutathione peroxidase 7): (TS23, RNA in situ) PMID:21267068
- Iqgap2 (IQ motif containing GTPase activating protein 2): (TS23, RNA in situ) PMID:21267068
- Matn3 (matrilin 3): (TS23, RNA in situ) PMID:21267068
- Mkx (mohawk homeobox): (TS22, RNA in situ) PMID:16426902
- Mtss2 (MTSS I-BAR domain containing 2): (TS23, RNA in situ) PMID:21267068
- Ndnf (neuron-derived neurotrophic factor): (TS23, RNA in situ) PMID:21267068
- Ogn (osteoglycin): (TS23, RNA in situ) PMID:21267068
- Pamr1 (peptidase domain containing associated with muscle regeneration 1): (TS23, RNA in situ) PMID:21267068
- Parp8 (poly (ADP-ribose) polymerase family, member 8): (TS23, RNA in situ) PMID:21267068
- Plod1 (procollagen-lysine, 2-oxoglutarate 5-dioxygenase 1): (TS23, RNA in situ) PMID:21267068
- Ribc2 (RIB43A domain with coiled-coils 2): (TS23, RNA in situ) PMID:21267068
- Sdc4 (syndecan 4): (TS23, RNA in situ) PMID:21267068
- Slc35e3 (solute carrier family 35, member E3): (TS23, RNA in situ) PMID:21267068
- Srpx (sushi-repeat-containing protein): (TS23, RNA in situ) PMID:21267068
- Thbd (thrombomodulin): (TS23, RNA in situ) PMID:21267068
- Trps1 (transcriptional repressor GATA binding 1): (TS22, RNA in situ) PMID:14516672
- Trpv4 (transient receptor potential cation channel, subfamily V, member 4): (TS23, RNA in situ) PMID:21267068
- Vill (villin-like): (TS23, RNA in situ) PMID:21267068
- Whrn (whirlin): (TS22, RNA in situ) PMID:16434480

Further genes annotated to more specific terms (2):
Cdh2, Rbm48
